thrombin-activated receptor activity
Rattus norvegicus, Gene Ontology annotations

A G protein-coupled receptor activity that is activated by cleavage by thrombin, which exposes a tethered ligand corresponding to the new N-terminus, which binds to the receptor and activates it.

Identifier: GO:0015057
Synonyms: thrombin receptor activity; thrombin receptor activity, G-protein coupled
Parent terms: is a proteinase-activated receptor activity
Aspect: molecular function
Evidence codes: IBA biological aspect of ancestor; IEA electronic annotation; ISO sequence orthology; ISS sequence or structural similarity; TAS traceable author statement

Genes annotated directly (4):
- F2rl1 (F2R like trypsin receptor 1): enables, IEA
- F2r (coagulation factor II (thrombin) receptor): enables, TAS PMID:12372796; IEA; ISS; IBA; 1 more
- F2rl2 (coagulation factor II (thrombin) receptor-like 2): enables, IEA
- F2rl3 (F2R like thrombin or trypsin receptor 3): enables, IEA
